multivesicular body sorting pathway
Candida albicans SC5314, Gene Ontology annotations

A vesicle-mediated transport process in which transmembrane proteins are ubiquitylated to facilitate their entry into luminal vesicles of multivesicular bodies (MVBs); upon subsequent fusion of MVBs with lysosomes or vacuoles, the cargo proteins are degraded.

Identifier: GO:0071985
Parent terms: is a vesicle-mediated transport
Child terms with annotated genes: endosome transport via multivesicular body sorting pathway (21)
Aspect: biological process
Evidence codes: IEA electronic annotation

Genes annotated directly: acts upstream of or within, IEA (4):
- RIM20 (Rim20p)
- BRO1 (Bro1p)
- CSU57
- VPS22 (ESCRT-II subunit protein)

Further genes annotated to more specific terms (18):
VPS2, VPS20, CAALFM_C602180WA, CTA1, VPS27, VPS4, GGA2, CAALFM_C405160CA, CAALFM_C703970CA, CAALFM_C502830WA, VPS36, HSE1, CAALFM_CR03130WA, CAALFM_C111920WA, CAALFM_C402920WA, VPS24, SNF7, VPS28
